# HHIPL1

Organism: Homo sapiens
Source: miEAA, miRTarBase mature

microRNAs (33):
hsa-miR-4796-3p, hsa-miR-4695-5p, hsa-miR-873-5p, hsa-miR-6801-5p, hsa-miR-6856-5p, hsa-miR-3650, hsa-miR-30e-5p, hsa-miR-6881-3p, hsa-miR-6808-5p, hsa-miR-3667-3p, hsa-miR-627-3p, hsa-miR-362-5p, hsa-miR-5003-3p, hsa-miR-30a-5p, hsa-miR-3612, hsa-miR-6758-5p, hsa-miR-30d-5p, hsa-miR-30c-5p, hsa-miR-940, hsa-miR-501-5p, hsa-miR-877-3p, hsa-miR-4756-3p, hsa-miR-2681-5p, hsa-miR-1827, hsa-miR-885-5p,
hsa-miR-650, hsa-miR-7111-3p, hsa-miR-500b-5p, hsa-miR-6734-3p, hsa-miR-6893-5p, hsa-miR-30b-5p, hsa-miR-891b, hsa-miR-6780a-3p
